Organism: Homo sapiens
Source: Enrichr library DSigDB
Set type: genes related to a drug: targets, kinase assay hits, perturbation signatures and literature links
Resource: http://tanlab.ucdenver.edu/DSigDB/DSigDBv1.0/

Genes (34):
- WRN (WRN RecQ like helicase)
- CYP19A1 (cytochrome P450 family 19 subfamily A member 1)
- HNF4A (hepatocyte nuclear factor 4 alpha)
- KCNQ1 (potassium voltage-gated channel subfamily Q member 1)
- APBA1 (amyloid beta precursor protein binding family A member 1)
- CACNA1B (calcium voltage-gated channel subunit alpha1 B)
- NR2E3 (nuclear receptor subfamily 2 group E member 3)
- MAPT (microtubule associated protein tau)
- HSPB1 (heat shock protein family B (small) member 1)
- EHMT2 (euchromatic histone lysine methyltransferase 2)
- IL1B (interleukin 1 beta)
- E2F1 (E2F transcription factor 1)
- RXRA (retinoid X receptor alpha)
- TDP1 (tyrosyl-DNA phosphodiesterase 1)
- MT2A (metallothionein 2A)
- KDM4A (lysine demethylase 4A)
- KCNJ1 (potassium inwardly rectifying channel subfamily J member 1)
- NR1H4 (nuclear receptor subfamily 1 group H member 4)
- PLIN5 (perilipin 5)
- NFE2L2 (NFE2 like bZIP transcription factor 2)
- AR (androgen receptor)
- THRB (thyroid hormone receptor beta)
- S1PR4 (sphingosine-1-phosphate receptor 4)
- MAFF (MAF bZIP transcription factor F)
- PLK1 (polo like kinase 1)
- TXN (thioredoxin)
- BAZ2B (bromodomain adjacent to zinc finger domain 2B)
- NQO1 (NAD(P)H quinone dehydrogenase 1)
- SMARCA2 (SWI/SNF related BAF chromatin remodeling complex subunit ATPase 2)
- PRMT1 (protein arginine methyltransferase 1)
- ESR1 (estrogen receptor 1)
- POLI (DNA polymerase iota)
- ABHD5 (abhydrolase domain containing 5, lysophosphatidic acid acyltransferase)
- KAT2A (lysine acetyltransferase 2A)

Set: 1,2-Benzisothiazol-3(2H)-one CTD 00000812
